Kinase: ABL2 (ABL proto-oncogene 2, non-receptor tyrosine kinase)
Species: Homo sapiens
Database: KEA3, PhosphoSitePlus 2021 library
Content: substrates from PhosphoSitePlus

Substrates (14):
- LGALS3 (galectin 3)
- HRAS (HRas proto-oncogene, GTPase)
- ITGB1 (integrin subunit beta 1)
- PSMA7 (proteasome 20S subunit alpha 7)
- GPX1 (glutathione peroxidase 1)
- ABL2 (ABL proto-oncogene 2, non-receptor tyrosine kinase)
- CAT (catalase)
- IRF3 (interferon regulatory factor 3)
- SIVA1 (SIVA1 apoptosis inducing factor)
- MAPT (microtubule associated protein tau)
- WWTR1 (WW domain containing transcription regulator 1)
- CEBPB (CCAAT enhancer binding protein beta)
- CRK (CRK proto-oncogene, adaptor protein)
- PDGFRB (platelet derived growth factor receptor beta)
